Gene-disease associations from all sources, text mining included, DisGeNET
Organism: Homo sapiens

Increased serum insulin-like growth factor 1: IGF1R, AIP
Increased serum prostaglandin E2: KCNJ1, SLC12A1
Increased serum testosterone level: FSHR, POR, SLC35A2, POLR3A, WNT4
Increased serum zinc: SLC7A7
Increased size of the mandible: FLNA, ZBTB20
Increased spinal bone density: VCP
Increased subcutaneous truncal adipose tissue: POLR3A
Increased susceptibility to malignancy: UNC13D
Increased susceptibility to schizophrenia: PLP1
Increased total iron binding capacity: KIF23, SLC30A10
Increased troponin I level in blood: DSP
Increased upper to lower segment ratio: FGD1
Increased urinary O-linked sialopeptides: NAGA, NEU1
Increased urinary disaccharide excretion: MANBA
Increased urinary glycerol: FBP1, GK, SLC25A13
Increased urinary hypoxanthine: MOCS1, MOCS2
Increased urinary potassium: CLCNKA, CLCNKB, KCNJ1, SLC12A1, BSND
Increased urinary sulfite: MOCS1, SUOX
Increased urinary taurine: MOCS1, MOCS2, GPHN
Increased urinary thiosulfate: MOCS1
Increased urinary urate: HPRT1, SLC22A12
Increased urine alpha-ketoglutarate concentration: DLD, GLUD1, TBC1D24
Indeterminate atrial arrangement: PKD1L1
Indeterminate leprosy: IL18, EIF2AK3, ATF6
Index myopia: ADAMTS17
Indifference to pain: SCN9A, MCF2L2
Indirect Contact Transmission Infection: CD40LG
Indirect Hyperbilirubinemia, Neonatal: IKBKB, NCOR1, UGT1A1, SLC10A1
Indolent multiple myeloma: MYC
Indolent ulcer: IL1B, TGFA, TNF
Induced apnea: BCHE, PIEZO2
Induced ventricular tachycardia: RYR2, GJA1, MECP2, SCN5A
Inertia: FMR1, PRKAR1B, ATXN1, PANK2
Infancy onset short-trunk short stature: PUF60
Infant Death: SMN1, TRPM7
Infant Gynecomastia: PRL
Infant Irritability: PRL, SLC6A4
Infant Overweight: APOA1, CETP, FTO, APOA5
Infant, Premature, Diseases: ACE
Infant, Small for Gestational Age: CYP2C19, IFNG, RBP4, TTR
